SEC28
Saccharomyces cerevisiae, YeastEnrichr library PPI Hubs BioGRID 2018

Set type: interaction partners of the named gene

Genes (55):
- SCS2 (phosphatidylinositol-binding protein SCS2)
- MMS22 (Mms22p)
- SEC27 (coatomer subunit beta')
- TOP2 (DNA topoisomerase 2)
- EXP1 (Exp1p)
- SEC22 (SNAP receptor SEC22)
- POR1 (porin POR1)
- UBI4 (ubiquitin)
- VAM6 (Vam6p)
- SSH1 (Ssh1p)
- HHT1 (histone H3)
- NAB2 (mRNA-binding protein NAB2)
- HTB2 (histone H2B)
- SPT10 (Spt10p)
- BFR1 (Bfr1p)
- VID24 (glucose-induced degradation complex subunit VID24)
- MCA1 (Ca(2+)-dependent cysteine protease MCA1)
- HMO1 (Hmo1p)
- RET3 (coatomer subunit zeta)
- VID28 (glucose-induced degradation complex subunit VID28)
- SEC26 (coatomer subunit beta)
- ARF1 (Arf family GTPase ARF1)
- ERV25 (Erv25p)
- SBP1 (Sbp1p)
- BRE5 (Bre5p)
- VPS74 (Vps74p)
- RET2 (coatomer subunit delta)
- SSB2 (Hsp70 family ATPase SSB2)
- SEC21 (coatomer subunit gamma)
- ESA1 (NuA4 histone acetyltransferase complex catalytic subunit ESA1)
- SEC28 (coatomer subunit epsilon)
- COP1 (coatomer subunit alpha)
- DED1 (DEAD-box ATP-dependent RNA helicase DED1)
- VAS1 (valine--tRNA ligase)
- PUF3 (mRNA-binding protein PUF3)
- CRN1 (coronin)
- SPT21 (Spt21p)
- BET1 (Bet1p)
- HTA2 (histone H2A)
- PTC7 (type 2C protein phosphatase PTC7)
- SSC1 (Hsp70 family ATPase SSC1)
- CBK1 (serine/threonine protein kinase CBK1)
- CSE4 (centromeric DNA-binding histone H3-like protein CSE4)
- UBC
- UBP3 (mRNA-binding ubiquitin-specific protease UBP3)
- DSL1 (Dsl1p)
- HHF1 (histone H4)
- COQ9 (ubiquinone biosynthesis protein COQ9)
- ERV41 (Erv41p)
- SLA1 (cytoskeletal protein-binding protein SLA1)
- DHH1 (DExD/H-box ATP-dependent RNA helicase DHH1)
- RRT6 (Rrt6p)
- STM1 (Stm1p)
- HHT2 (histone H3)
- HSP60 (chaperone ATPase HSP60)
